Transcription factor: E2F8 (E2F transcription factor 8)
Species: Homo sapiens
Database: TFLink, small-scale evidence

Targets (2):
- CCND1 (cyclin D1): chromatin immunoprecipitation assay, inferred by curator [GTRD, TRRUST]; PMID 29087512, 20068156, 27924024
- E2F1 (E2F transcription factor 1): chromatin immunoprecipitation assay, inferred by curator [GTRD, TRRUST]; PMID 29087512, 18202719, 16179649, 27924024
